Organism: Homo sapiens
Source: Enrichr library HMDB Metabolites
Set type: enzymes and proteins linked to a metabolite
Resource: http://www.hmdb.ca/downloads

Genes (11):
ADAMTSL1, ARSA, ARSD, ARSL, GAL3ST1, GALC, LAMA1, MBP, PSAP, SELL, SELP

Set: Sulfatide (HMDB00024)
